poly(A)-dependent snoRNA 3'-end processing
Xenopus tropicalis, Gene Ontology annotations

Any process involved in forming the mature 3' end of a snoRNA molecule linked to prior polyadenylation of the 3'-end of the precursor snoRNA.

Identifier: GO:0071051
Synonyms: polyadenylation-dependent snoRNA 3'-end processing
Parent terms: is a sno(s)RNA 3'-end processing
Aspect: biological process
Evidence codes: IBA biological aspect of ancestor

Genes annotated directly: involved in, IBA (6):
- exosc6 (exosome component 6)
- exosc4 (exosome component 4)
- exosc2 (exosome component 2)
- exosc10 (exosome component 10)
- exosc3 (exosome component 3)
- exosc5 (exosome component 5)
